# Venous Thrombosis

Organism: Homo sapiens
Source: Harmonizome dataset DisGeNET Gene-Phenotype Associations
Set type: phenotype
Association: gene-phenotype associations curated from genetic association studies
Measurement: genetic association by data aggregation from genome-wide association and other genetic association studies

Formation of a blood clot (thrombus) inside a vein, causing the obstruction of blood flow. (Human Phenotype Ontology, HP_0004936)

Genes (114):
ABO, ACE, ACVRL1, ADAMTS13, AGGF1, AGT, AQP2, ATP1B1, C4A, CALR, CBS, CCDC181, CCL2, CCR1, CDH23, CELF1, COMT, CSF2, CTLA4, CXCL6, CYP4V2, ENG, EPO, EPOR, ERAP1,
ESR1, ESR2, F11, F12, F13A1, F13B, F2, F3, F5, F7, F8, F9, FAS, FGA, FGB, FGG, FNBP4, GDF2, GNAQ, GPX3, HBB, HLA-B, HLA-DPA1, HLA-DPB1, IDH1,
IDH2, IL10, IL12A, IL18, IL1A, IL1B, IL23R, JAK2, KBTBD4, KDR, KIF11, KLRC4, LEP, LPA, MEFV, MMP2, MMP3, MMP9, MPL, MTHFR, MTRR, MYBPC3, NDUFS3, NME7, NUP160,
P2RY12, PDGFRA, PIGM, PLAT, PLAU, PLG, PROC, PROCR, PROS1, PROZ, PRTN3, PTGIR, PTH1R, PTPN22, PTPRJ, SAA1, SELP, SERPINA10, SERPINC1, SERPINE1, SH2B3, SLC19A2, SMAD4, SPI1, STAT4,
STKLD1, SURF4, TBXA2R, TET2, TFPI, THBD, THPO, TLR4, TNFRSF11B, TP53, UBAC2, USP8, VCAM1, VWF

Link: https://www.disgenet.org/browser/0/1/0/C0042487
